Organism: Homo sapiens
Source: Enrichr library Enrichr Users Contributed Lists 2020
Set type: gene lists contributed by users
Resource: https://maayanlab.cloud/Enrichr

Genes (775):
MYBPC2, TMEM145, VN1R17P, CTAGE15, C1QTNF7, TACR2, PNCK, SLC14A1, OPN1MW3, AKAP3, FOXI1, HHATL, AXDND1, ADCY5, FAM90A7, WNT16, FAM47E-STBD1, PLEKHH2, MTRNR2L5, DNMT3L, KRTAP5-10, GRAP2, OR2AG2, CDH19, FABP9,
TAS2R19, SYBU, PLCXD2, ENTPD3, ZSCAN5B, MFSD2B, SHROOM3, DCT, BDKRB2, MCAM, ITIH2, GABRE, SLC7A9, SHISA8, CAGE1, TRAM1L1, PTGFR, COL25A1, CD5L, STK32B, TMEM71, FABP6, LRRTM3, TMEM132B, SLC35G4,
CEACAM6, CRP, USP17L27, AKR1B10, PRSS2, RGSL1, CGB3, GHRH, TMEM74, RHO, MGP, RPL3L, TMPRSS15, DENND2A, USP17L26, F2RL1, SYT5, ADAMTSL3, TACR1, PABPC4L, ABLIM1, KBTBD13, HEPH, FAM181B, POF1B,
GABRA2, CACNG4, FRG2C, FAM90A26, PSG4, DUOXA1, ZG16B, GPR19, TRPC1, PRSS37, ST8SIA6, CCR3, INSRR, BEND7, KLHDC9, SLC6A9, PRKD1, BEST2, PGA3, C1QTNF9B, TLCD1, PEX11A, USP17L30, EBF4, FAM90A22,
AFF2, TAS1R1, CCR9, TRIM67, LMO1, SCT, SLC35G3, USP17L6P, PCSK9, JPH4, AMH, MTRNR2L10, SCN1B, ALDH3B2, BAAT, RDH16, ROBO4, TUBA3D, EYA2, SLC6A17, MMP11, KCND2, EIF4E1B, FGF6, PFKFB1,
ZBP1, TAS2R50, KLK14, CACNG3, TMEM132E, CCL17, FRMPD3, OR2AG1, MYADML2, MAT1A, CLDN24, SLC9A2, KNCN, SYT13, IRF6, C2CD4D, ALPP, PNLDC1, TMEM151B, P2RX6, UROC1, CNTNAP4, HSPB9, ELOVL6, RAB40B,
LIMCH1, CGB2, HS3ST2, CCR8, PRH2, TNFRSF13C, PHEX, MTRNR2L4, TMSB15A, USP17L19, GGTLC3, FAM171A1, PROM2, SCRG1, TSGA10IP, CTAGE4, MYOZ3, MT2A, SERPINA9, FAM25G, USP17L24, ABI3BP, TMEM202, PDCD1, ADCY2,
FFAR2, BTBD18, ZSCAN5A, SOX10, CNTFR, MYF6, CA1, KRTAP5-7, OPN1LW, PROX2, GGTLC2, MCF2L, KIAA0319, RLN1, CYP2A13, IGSF11, CTRB2, RBM20, FCRL2, RNF151, LAMC3, ORM1, OR4A8, FAM90A8, KCNS2,
CGB5, APLNR, FOLR3, TRHR, MSLN, SOX8, CYP4A11, CTLA4, USP17L22, IGLON5, IL12A, MC2R, SACK1C, RIMKLA, CH25H, OPN1MW, TNFSF12-TNFSF13, TNFSF12, GLDN, CIB2, NEBL, PLCB1, PSG3, USP17L7, FPR1,
FOXQ1, ASB18, DRGX, DDR2, CYP4A22, GPX8, KHDRBS2, FAM90A2P, WDR87, PRH1, ITGB6, CAPNS2, FOXG1, FXYD6, UGT3A2, TAS2R20, ARHGAP8, RSPO1, CRB3, PDC, TMEM190, KCTD14, ARL13A, OR56B4, RHEBL1,
OR4F5, GGT1, NPVF, OR52N4, OR5K2, SYT6, COL20A1, AWAT1, AKR1C4, PRB1, SACK1E, FAM186A, MPP4, ANKRD34B, MIOX, ELOVL3, GSTM5, SLC12A1, CGB7, PPY, DNALI1, IGLL5, ZSCAN5DP, UBL4B, PNMA3,
ART1, MYH2, SLN, KDM4D, ZP2, DNAI2, LRRC49, PSG1, IFIT1, USP17L5, WNT4, KLRC1, AKR1C1, MS4A15, OR1L8, WIF1, CHRM1, OR52E4, LIPC, PTPRT, TLR5, FCRL1, CC2D2B, HTR6, DGAT2L6,
LAG3, TAS2R33, DOC2B, SLC30A8, RBP4, RASSF9, SP7, ABCD2, TOX, UBE2U, SERPINB3, FAM25A, IGSF23, P2RX2, TRIML1, ASPN, DTX1, MS4A3, PBX1, LGI3, VIL1, FAM90A17, MTRNR2L11, TAS2R13, POU5F2,
ADAD2, CEACAM5, FSCN3, BMP3, LHB, TUBA3C, OR4F17, CYP2C19, NPHP1, GJB6, CLDN3, RLN2, CTAGE9, FAM90A13, USP17L25, REG4, CEACAM1, KRT72, SHBG, OMD, CTAGE8, TMEM72, IGDCC3, ADAM20, SERPINB12,
NLRP6, IFIT1B, FAM90A16, ITIH1, PROM1, DGKK, KCNK9, OR1J1, FGF13, IHH, KCNN1, DLEC1, USP17L12, ZSCAN5C, MIA, FHL5, ZSWIM5, ADAMTS16, CCDC33, CFH, C1QTNF9, ZNF536, PSG9, HAS1, AGXT,
KRTAP5-2, CXCL9, HTRA4, AMTN, COLEC12, SFRP4, PRB2, DNAAF1, CAND2, FRG2, DPT, FOLR1, WNT10A, ACTN2, TAS2R31, LARP6, HTR1B, FAM78B, SULT2B1, SLC17A6, GABRQ, DQX1, SYCP1, USP17L11, NLRP9,
USP17L21, FAM90A23, ALPK2, GBP7, PDE10A, TCEAL5, FOLR2, CELA1, IKZF2, SLC4A4, ILDR2, SEMA5A, GSTM1, FOXP3, CCDC148, OR2Y1, UGT3A1, ORM2, CNTNAP2, GCM2, SPACA5B, AMELX, EXOC3L2, MTRNR2L1, OASL,
TMEM220, CRYAB, TMC7, SLC27A6, SERPINB4, GLRA4, STK33, TEKT4, OPTC, GLT1D1, USP17L18, PPP1R9A, KDM4F, PSAPL1, TC2N, USP17L1, TSHR, HGF, PRDM16, GDPD2, CTAGE1, PSG7, ERVFRD-1, CCDC83, CDC20B,
AGBL3, GPA33, LMOD2, SLC36A3, DCX, CYP2A6, PRKG1, CDH9, TREML4, FAM90A5, STRA8, OR52B4, FLRT3, WNT9B, SERPINB7, SIRPD, PDK4, ZIK1, PRSS55, HDX, ENHO, ITGA8, PLLP, CNTN1, NAP1L3,
KLK7, FAM90A18, GRIP2, AKAP12, RNF183, PRB3, ANKRD34C, ZP3, OLFM3, CILP, IL22RA1, SLC38A8, MS4A10, AKR1C2, TAS2R36, HS6ST2, KCNK3, SLC25A2, ECEL1, ENPP2, DNAJB8, GDF9, MID1, RAB40A, ZNF488,
USP17L8, GNAT1, AMELY, STAMBPL1, TRPM3, PHOX2B, CABP5, NR0B2, KDR, RAB40AL, PHOSPHO2, SUSD4, PCDHA4, FAM90A15, SLC16A12, CXCR6, EPGN, ANKUB1, USP17L2, OR5B3, CTRB1, NFATC4, TMCO5A, NGFR, HIGD1B,
SLC6A11, HSF5, GALNT3, PSG6, GGTLC1, MRC1, SLC6A1, CEACAM7, LHX3, CYP2C18, PLAC1, FAM90A19, PRKCG, FAM90A24, IGDCC4, USP17L17, CPN2, SLC16A11, MYRIP, ALPI, OR13A1, OR4B1, USP17L28, CNTN5, OR2A2,
WASF3, SYCP3, ADAMTS3, MIA2, RPRML, GABRA4, SCN5A, TRPC7, MFAP4, SPATA21, CYP3A43, CSDC2, C1QL4, GATA1, FAM25C, GLRA2, ALPG, IL13, ANKRD31, LGR5, LBP, KRT32, SLC25A21, PRB4, TCEAL3,
OR13C9, CYP26A1, NPAS3, QRFP, FFAR3, KDM4E, DKK4, MTRNR2L3, ROS1, ENPEP, MOV10L1, UTF1, RIBC2, RGS11, SPACA5, CYP46A1, PRODH, SYNDIG1L, SLCO5A1, RAPGEF4, TNR, CYP2C9, OR4A15, COL9A3, CLCA1,
TEX12, LIPF, NCAN, TRIM6, USP17L4, ZNF385C, UPK1A, OIT3, ADPRHL1, VN1R5, OR4A5, PGA5, KRT77, NEU4, SLC47A1, RBM11, PLEKHG1, GRM1, FER1L5, KCNH7, FAM47E, FAM90A10, DBX2, SLC22A7, EXOC3L1,
RDH12, TRPV6, PTGIS, CTAGE6, CDH5, FRG2B, KLRC4, SLC22A14, AKR1C3, KCNJ10, TEX28, HOXB9, USP17L10, GGT3P, HECW1, FTMT, TAS2R43, KCNS1, GREB1L, LINGO2, DNAJC12, FBP2, HTR2A, GPR42, GRIA3,
SLC6A15, LYPD6, MTRNR2L13, CD7, USP17L3, PURG, ESRRG, PDYN, ALDH1A1, PLP1, IRX6, SHANK2, FAM90A9, TMEM221, SKOR1, CDC42EP5, RIPPLY2, DLGAP3, CGB1, GPR17, CYP3A5, OLFM2, NHLH2, USP17L13, OR4C6,
TAS2R30, PCDHAC1, LYPD1, KCTD16, FAM90A27P, SEC14L5, CDKL2, MT1X, AMHR2, HABP2, FXYD6P3, FAM90A12, SLC47A2, CRIP3, PARD3B, SLC35G5, KCNK10, GGT2P, OR5K1, PCDHA10, PCDHA3, AUTS2, LMOD1, CEACAM16, BTC,
SPDYE4, TAS2R46, NXNL2, TMC3, TTLL6, CYP2A7, PROK1, FAM90A20, CDK5R2, CGB8, PRSS1, ADAMTS20, OPN1MW2, SSTR4, CLEC1A, MTRNR2L7, PRSS35, GALR1, ZNF880, CLDN10, ACTN3, DHH, NELL2, PCDHB7, SLC35G6,
ANKRD53, PCDHA11, PGA4, FAM90A14, SLC6A3, USP17L15, SYT1, OR4F4, HAND1, FAM90A1, ANXA8, FGF14, PCDHA2, CPXM1, TEX19, VGLL3, CYP11A1, WDR17, TMEM114, GBP4, ANGPT4, TTBK1, LHFPL3, NMBR, PRSS3P2,
CLMP, ROBO2, CPLX3, NXPH1, TAS2R45, MTRNR2L2, IGLL1, SMO, ANXA8L1, SPTA1, PRSS3, USP17L20, NOS1, ANGPTL1, ZNF853, FSCB, TSTD1, CLDN25, GPR52, AKR1B15, SOX6, PSG8, USP17L29, USHBP1, TKTL2

Gene set: EGFP vs GDF15 and GDF15 vs OxDL-GDF15
